inter-frontal joint
Danio rerio, Alliance of Genome Resources curated wild-type expression

Joint between the left and right frontal bone.

Identifier: ZFA:0005472
Synonyms: interfrontal joint; interfrontal suture
Parent terms: is a fibrous joint; part of cranial vault
Aspect: zebrafish anatomy

Genes expressed here (12):
- bglap (bone gamma-carboxyglutamate protein): (Juvenile:Days 30-44, RNA in situ) PMID:27829009; (Adult, RNA in situ) PMID:27829009
- col10a1a (collagen, type X, alpha 1a): (Juvenile:Days 30-44, RNA in situ) PMID:27829009; (Adult, RNA in situ) PMID:27829009
- col1a1a (collagen, type I, alpha 1a): (Juvenile:Days 30-44, RNA in situ) PMID:27829009; (Adult, RNA in situ) PMID:27829009
- fgf20a (fibroblast growth factor 20a): (Adult, RNA in situ) PMID:24261444
- fgfr1a (fibroblast growth factor receptor 1a): (Juvenile:Days 30-44, RNA in situ) PMID:27829009
- fgfr1b (fibroblast growth factor receptor 1b): (Juvenile:Days 30-44, RNA in situ) PMID:27829009
- fgfr2 (fibroblast growth factor receptor 2): (Juvenile:Days 30-44, RNA in situ) PMID:27829009
- foxq1a (forkhead box Q1a): (Juvenile:Days 30-44, RNA in situ) PMID:27829009
- runx2a (RUNX family transcription factor 2a): (Juvenile:Days 30-44, RNA in situ) PMID:27829009
- spp1 (secreted phosphoprotein 1): (Juvenile:Days 30-44, RNA in situ) PMID:27829009
- tcf12 (transcription factor 12): (Juvenile:Days 45-89, RNA in situ) PMID:30375332
- twist1b (twist family bHLH transcription factor 1b): (Juvenile:Days 45-89, RNA in situ) PMID:30375332
